Relations of Homo sapiens GADD45B in MSigDB transcription factor motif sets, through Pathway Commons

GADD45B has its expression controlled by BACH2; CREB1; E2F1; FOXA1; HIF1A; JUN; MAZ; MEF2A; MYC; MYCN; PAX4; PITX2; REL; RELA; STAT1; TCF3; TP53 [PMID 19946333]; ZBTB14.